Organism: Homo sapiens
Source: Enrichr library PFOCR Pathways 2023
Set type: genes read from a pathway figure of a published paper
Resource: https://pfocr.wikipathways.org/

Genes (9):
- E2F1 (E2F transcription factor 1)
- EGR1 (early growth response 1)
- IL6 (interleukin 6)
- MYC (MYC proto-oncogene, bHLH transcription factor)
- PPARG (peroxisome proliferator activated receptor gamma)
- RB1 (RB transcriptional corepressor 1)
- SCAMP3 (secretory carrier membrane protein 3)
- TF (transferrin)
- TRF

Set: PMC6952906 F2
Study: PMC6952906
